developmental and epileptic encephalopathy 110
Rattus norvegicus, Alliance of Genome Resources disease annotations

A developmental and epileptic encephalopathy characterized by profound global developmental delay and hypotonia apparent in infancy followed by onset of seizures in the first months or years of life that has material basis in homozygous or compound heterozygous mutation in the CACNA2D1 gene on chromosome 7q21.

Identifier: DOID:0070395
Synonyms: CACNA2D1-RELATED CONDITION; DEE110; early infantile epileptic encephalopathy 110
Parent terms: is a autosomal recessive disease; is a developmental and epileptic encephalopathy
Evidence codes: IEA electronic annotation

Associated genes (1):
- Cacna2d1 (calcium voltage-gated channel auxiliary subunit alpha2delta 1): implicated via orthology, IEA based on CACNA2D1 (Hsa)
